SSBP2 (Homo sapiens): relations recorded in curated interaction databases

SSBP2 interacts with ACACA (BioGRID) [PMID 19759019]; ALOX15 (BioGRID) [PMID 33961781]; AR (IntAct/BioGRID) [PMID 33640491]; ARHGAP22 (IntAct/BioGRID) [PMID 28514442, 33961781]; ARHGEF10 (IntAct/BioGRID) [PMID 28514442, 33961781]; BAG3 (BioGRID) [PMID 23824909]; BCL11B (DIP) [PMID 19497860]; BCL9 (BioGRID) [PMID 24981860]; BCL9L (BioGRID) [PMID 24981860]; BMI1 (IntAct) [PMID 34316702]; C3 (BioGRID) [PMID 33961781]; CALML3 (BioGRID) [PMID 33961781]; CALML5 (BioGRID) [PMID 33961781]; CAMK2A (IntAct/BioGRID) [PMID 27173435]; CBFA2T3 (DIP/BioGRID) [PMID 19497860, 26593974]; CBR1 (BioGRID) [PMID 33961781]; CDK6 (IntAct/BioGRID) [PMID 22094256]; CHD3 (DIP) [PMID 19497860]; CHD4 (DIP) [PMID 19497860]; CLEC18A (IntAct/BioGRID) [PMID 26186194, 28514442, 33961781]; DLG1 (IntAct) [PMID 29144123, 30126976]; DYRK2 (BioGRID) [PMID 19287380]; EP300 (BioGRID) [PMID 30110629]; EVPL (BioGRID) [PMID 33961781]; EWSR1 (IntAct/BioGRID/HPRD) [PMID 16189514].
SSBP2 interacts with FGB (BioGRID) [PMID 33961781]; GATA2 (IntAct/BioGRID) [PMID 35140242]; GLUL (BioGRID) [PMID 33961781]; H1-5 (BioGRID) [PMID 33961781]; H2AC11 (BioGRID) [PMID 33961781]; H2AC13 (BioGRID) [PMID 33961781]; H2AC15 (BioGRID) [PMID 33961781]; H2AC16 (BioGRID) [PMID 33961781]; H2AC17 (BioGRID) [PMID 33961781]; HDAC1 (DIP) [PMID 19497860]; HDAC2 (DIP) [PMID 19497860]; HLA-DPB1 (BioGRID) [PMID 33961781]; HLA-DQB1 (BioGRID) [PMID 33961781]; HLA-DRA (BioGRID) [PMID 33961781]; HLA-DRB1 (BioGRID) [PMID 33961781]; HMOX1 (BioGRID) [PMID 33961781]; IDI2 (IntAct/BioGRID) [PMID 26186194, 28514442, 33961781]; IGLL5 (BioGRID) [PMID 33961781]; IL1RN (BioGRID) [PMID 33961781]; IL36G (BioGRID) [PMID 33961781]; IL36RN (IntAct/BioGRID/HPRD) [PMID 16189514, 33961781]; INTS3 (BioGRID) [PMID 19759019]; ISL1 (IntAct/BioGRID) [PMID 24981860, 26186194, 28514442, 33961781]; ISL2 (IntAct/BioGRID) [PMID 24981860, 26186194, 28514442, 33961781]; IVL (BioGRID) [PMID 33961781].
SSBP2 interacts with KDM1A (DIP) [PMID 19497860]; LCP1 (BioGRID) [PMID 33961781]; LDB1 (IntAct/DIP/BioGRID/HPRD) [PMID 16189514, 19497860, 24981860, 26186194, 28514442, 31892537 and 1 more]; LDB2 (IntAct/DIP/BioGRID) [PMID 18330356]; LGALS7 (BioGRID) [PMID 33961781]; LGALS7B (BioGRID) [PMID 33961781]; LHX1 (IntAct/BioGRID) [PMID 35140242]; LHX2 (IntAct/BioGRID) [PMID 35140242]; LHX3 (BioGRID) [PMID 33961781]; LHX4 (IntAct/BioGRID) [PMID 24981860, 26186194, 28514442, 33961781, 35140242]; LHX6 (IntAct/BioGRID) [PMID 26186194, 28514442, 33961781, 35140242]; LHX8 (IntAct/BioGRID) [PMID 35140242]; LMO1 (BioGRID) [PMID 33961781]; LMO2 (IntAct/BioGRID) [PMID 17437998, 28514442, 33961781]; LMO3 (BioGRID) [PMID 33961781]; LMO4 (IntAct/BioGRID) [PMID 24981860, 26186194, 28514442, 33961781]; LMX1B (IntAct/BioGRID) [PMID 26186194, 28514442, 33961781]; LYL1 (DIP) [PMID 19497860]; MACROH2A1 (BioGRID) [PMID 33961781]; MCCC1 (BioGRID) [PMID 19759019]; MCCC2 (BioGRID) [PMID 19759019]; MFAP4 (BioGRID) [PMID 33961781]; MNDA (BioGRID) [PMID 33961781]; MYH9 (BioGRID) [PMID 19759019]; NABP1 (BioGRID) [PMID 19759019].
SSBP2 interacts with NDRG1 (BioGRID) [PMID 33961781]; NDRG2 (BioGRID) [PMID 33961781]; ORC6 (BioGRID) [PMID 24981860]; PC (BioGRID) [PMID 19759019]; PICK1 (BioGRID) [PMID 33961781]; PIN1 (IntAct/BioGRID) [PMID 21516116]; PML (IntAct) [PMID 20540776]; PPL (BioGRID) [PMID 33961781]; PPP2R5A (BioGRID) [PMID 33961781]; PPP2R5B (BioGRID) [PMID 33961781]; PSMD10 (BioGRID) [PMID 33961781]; PYCARD (BioGRID) [PMID 33961781]; PYGO1 (IntAct/BioGRID) [PMID 24981860]; RB1 (DIP) [PMID 19497860]; RCOR1 (DIP) [PMID 19497860]; RUNX1 (DIP) [PMID 19497860]; S100A7A (BioGRID) [PMID 33961781]; SERPINA1 (BioGRID) [PMID 33961781]; SERPINB2 (BioGRID) [PMID 33961781]; SERPINB3 (BioGRID) [PMID 33961781]; SERPINB4 (BioGRID) [PMID 33961781]; SERPINB7 (BioGRID) [PMID 33961781]; SSBP3 (IntAct/DIP/BioGRID) [PMID 19497860, 24981860, 26186194, 28514442, 30833792, 33961781]; SSBP4 (IntAct/BioGRID) [PMID 24981860, 26186194, 28514442, 33961781]; STAT3 (BioGRID) [PMID 33961781].
SSBP2 interacts with SULT2B1 (BioGRID) [PMID 33961781]; TAL1 (IntAct/DIP/BioGRID) [PMID 16407974, 19497860, 35140242]; TBXT (IntAct/BioGRID) [PMID 35140242]; TCF12 (DIP) [PMID 19497860]; TCF3 (DIP) [PMID 19497860]; TEAD1 (IntAct/BioGRID) [PMID 35140242]; TF (BioGRID) [PMID 33961781]; TLX1 (IntAct/BioGRID) [PMID 35140242]; TOM1 (IntAct/BioGRID) [PMID 21988832]; TREX2 (BioGRID) [PMID 33961781]; TRIM29 (BioGRID) [PMID 33961781]; TRIM33 (IntAct/BioGRID) [PMID 20603019]; TYMP (BioGRID) [PMID 33961781]; VIM (BioGRID) [PMID 33961781]; YTHDC1 (BioGRID) [PMID 34048709].